Organism: Homo sapiens
Source: Harmonizome dataset GO Biological Process Annotations 2023
Set type: biological process
Association: gene-biological process associations from curated gene annotations
Measurement: association by literature curation

Genes (15):
AGRP, CFAP20, EIF2AK4, GNB3, GPR171, INS, INSL5, LEPR, MC4R, NR4A3, QRFP, SGIP1, SLC24A4, STAT3, UCN

Gene set: regulation of feeding behavior
Any process that modulates the rate, frequency or extent of the behavior associated with the intake of food. (Gene Ontology, GO_0060259)
Link: http://amigo.geneontology.org/amigo/term/GO_0060259
